Organism: Homo sapiens
Source: miEAA, miRWalk GO mature

microRNAs (5):
- hsa-miR-125b-2-3p
- hsa-miR-26b-5p
- hsa-miR-335-5p
- hsa-miR-423-5p
- hsa-miR-877-5p

microRNA set: GO0010466 negative regulation of peptidase activity
